Organism: Homo sapiens
Source: CellMarker 2.0
Tissue: Undefined
Condition: Gastrointestinal cancer

Marker genes (2):
- CXCL13 (C-X-C motif chemokine ligand 13): experiment (PMID 35413272)
- IL7R (interleukin 7 receptor): experiment (PMID 35413272)

Cell type: Memory T(Tm) cell, Undefined, Gastrointestinal cancer
Papers: Transcriptomic profiles of neoantigen-reactive T cells in human gastrointestinal cancers. Cancer cell 2022 (PMID 35413272)
